Organism: Homo sapiens
Source: Enrichr library Rummagene signatures
Set type: gene sets mined from supplementary tables of open-access papers
Resource: https://rummagene.com/

Labelled down (821):
TSPAN1, OLFML3, PALMD, GRAMD2B, ELAPOR1, IGBP1C, TNS2, SPAG7, IFITM2, FGG, CCND2, PTPN3, SRI, COL15A1, H3-5, MYB, APOBEC3B, UBL3, NFE2L1, STX8, CALCOCO2, ACSM3, GIMAP6, ANKS1A, SLC22A4,
DET1, DHRS3, STAP2, HSPA2, AQP9, CDH12, BBS1, FOS, BCHE, CKB, LRRC17, PFKFB3, ST13P5, DYNC2LI1, PLPP2, LETMD1, TEKT2, GJB1, GMPR, RGL1, PSMB10, MYO5C, DNAJC15, IFT122, GCC2,
TMC5, KATNIP, CYB5R1, RASSF2, APOBEC3F, PDZK1IP1, ANXA13, NBEA, GSTA1, MFSD12, PLA1A, HIPK1, PKD2, SPACA9, DNAH3, PGBD5, GSTM1, MFAP4, CIB1, DUSP11, ME1, OSR2, THBD, RNASE4, FAM107A,
VLDLR, SPAG8, JAM2, HAMP, ZFPM2, SLIT2, TAGLN, SFRP4, PIPOX, CCDC69, COQ4, PPOX, KCNMA1, EIF1, SERPINB1, RAB11FIP2, FCGBP, ADH1B, PTGS2, LGR5, HOXA4, SPATA6, APOD, ALDH1A3, CPEB1,
DOCK1, SQOR, NBR1, CBY1, ST13, SPAG6, SULT1A4, MB, RAB36, CNN1, CXCL2, NAP1L3, AQP1, PDGFD, PIERCE1, CIRBP, ALDH6A1, ABCG2, ABCA8, EPS8, SPEF1, HOXC6, CAMK2N1, SNAI2, OLFML1,
KIAA0232, DNAI7, ADAMTS1, DHRS7B, ATP10B, PTGDS, FDXR, CXCL14, MNS1, DNAI4, H3-3A, HBD, ARL4A, RHOB, NIBAN1, CFD, CD44, PLAT, LYVE1, SKAP1, CAV1, ZBTB20, SUSD6, CYB5A, DUOX1,
STAT3, RNF103, ERLIN2, GSTM5, SERPINB6, PYCARD, OVGP1, CRYL1, LIMA1, CLGN, SRGAP3, TTC9, ABCA5, S100A8, MAST4, TST, RAI2, DNAI2, ZFP36, HLA-DRB5, HSD17B11, SMCO4, CDC50B, PMP22, TBC1D2B,
PROS1, NFKB1, DRC9, CRISP3, FMO2, FGL2, ECM1, POSTN, PLN, CD302, PDGFRL, PRKCH, CD59, IRS1, AKR1C3, IL7, MSH3, DNALI1, DPT, SDCCAG8, BBOF1, MAK, CCDC198, RBP1, MAPK10,
TXNIP, PID1, VRK3, FAIM, SPG11, RBKS, CHGB, VIM, NR3C2, GET1, NUP62CL, CCN5, SATB1, TGFBR3, PAX2, HP, ID4, TPST2, TSPYL1, SLCO2A1, ZFYVE21, HLA-DMB, CRELD2, PAK3, DYNC2H1,
CLEC3B, CES1, HLA-DRB4, BEX2, ARMCX1, SPARCL1, RIMS2, CCL15, FHL5, RGCC, SDC2, PIP, ANK3, CHPT1, UNC119B, TIPARP, EMX2, LITAF, SPATA7, PPP2R2B, SFRP1, NID1, CCL21, HOXC4, OLFM4,
CLN5, SYNE2, ITFG1, MAOA, PDGFRA, EPB41L3, AK1, ZBTB16, HBA2, HERPUD1, STXBP1, IQCK, HOPX, CRIM1, LTBP4, CXCL1, SNX7, REEP1, PBLD, CD74, GNB5, CFAP45, ZNF423, HLF, CLDN5,
VWF, MLPH, KIFAP3, KCNN3, CEP70, ALDH3B1, EFHC2, RPRM, ANG, RARRES1, PARVA, OMD, NME7, CLDN10, MTUS1, SLC24A3, IFT57, SH3BP5, IL20RA, MAGEH1, IK, ASPN, CYP1B1, PTPRT, PTPRN2,
WBP1L, PJA2, ALDH1A1, ANKMY2, FAS, PEX12, CYB5R3, TSNAXIP1, SCGB2A1, DNMBP, C6, PDGFC, DZIP3, SLC22A5, PRPS2, MGP, CSRP2, PLA2G4A, IFITM3, KBTBD11, REV3L, TACC2, LTF, B9D1, DNAI1,
NLGN4Y, SYPL1, LAMA2, ALOX5AP, CTSK, DALRD3, DIXDC1, PCCA, GSTA3, RRAS, HBB, KCNMB2, SELP, RNASET2, HLA-DQB1, KIF13B, HSPA1L, EHF, ALCAM, BNIP3L, NCALD, PPP1R7, BBS4, TUSC3, IMPDH2,
SERINC1, PLLP, SOCS2, DENND2B, EFCAB6, TSPYL4, HBA1, NELL2, DAB2, ADRB2, ALDH1A2, TCTN1, ACAT1, DDB2, ZNF688, SLC27A6, CCNG1, SERPINA6, SULT1A2, SOD3, GUCY1B1, REG1B, PENK, CD36, NME5,
HSD17B8, AGR2, SORBS2, BIK, FBXO21, MITF, CST6, MYH11, KLK11, GSTA2, OSBPL1A, PLSCR4, NAT1, FHL1, PCDH17, KCNMB1, SRD5A2, RELN, KCNB1, NXF3, AQP3, CEL, IGFBP7, AMIGO2, RUVBL2,
GPRASP1, RGS2, TPRKB, WDR77, TACC1, BLNK, NR2F2, CCDC81, PDCD4, SERPINA5, FILIP1L, RBPMS, CHST4, OBP2B, PKP2, CTSH, DLEC1, ISYNA1, BANK1, CLXN, CXCL12, FBLN1, RRAD, AOC3, ACP6,
SRPX, GNG11, ZNF106, LRRC23, CLU, REG1A, CDKN1A, GJA4, FXYD1, LRRC49, NDP, ATP6V0D1, TGFBR2, GHR, TRIM68, ABHD6, DPYD, HNF1B, ING3, HOXB2, NFIC, MGLL, GCNT3, BDH2, SNCAIP,
LMBRD1, IGF1R, GSN, CCN2, LTA4H, NOP53, RAMP1, NSG1, CSRP1, CMTM6, GIMAP4, FRY, FYN, SESN1, SULT1A3, AKR1C4, ENPP2, JHY, NAT2, GALNT10, EPB41L2, SOX3, TMEM47, ASRGL1, LMOD1,
CASQ2, APOC2, DZANK1, FBLN5, GCLM, CBX6, CREBL2, IFT88, ASTN1, NEK1, PROM1, TSGA10, HLA-DRA, SLC39A6, HLA-DRB3, HSPB8, SLC7A11, RPGR, SARAF, GSPT2, SERPINA3, TSPAN8, DNAAF11, GSTA5, PTPRK,
APOBEC3H, AUH, FGF14, CFAP20, SPRY1, CETN2, CASC3, ACTA2, AGBL2, HLA-DMA, FOXA2, NMRK1, JAM3, SLC44A4, KLF2, ADGRA2, ITGA8, PDE8B, CCDC181, SERPINF1, LZTFL1, CALML4, PLPP3, VEGFC, CDO1,
DRC3, AKAP12, SETBP1, VNN1, OBP2A, PIK3R1, ABCC4, SPA17, TFPI, SULT1A1, RBL2, UFC1, CD46, ACOX2, ZBTB38, CCDC170, SLITRK3, ELOVL5, COBL, LCN2, CTSO, LYN, FABP6, GYPC, ISOC1,
ACSL5, ANXA4, KCNJ2, FLRT2, STX12, LIPA, COX7A1, AMPH, CAT, FYCO1, GCLC, DNAH9, RIMBP2, SLC46A3, ANXA1, CHL1, GNE, CNGA1, RSPH14, MEIS2, PLPP1, NEK11, IGFBP6, PITPNA, NR2F1,
LYRM1, PITPNC1, HOXA5, PKIG, RTN1, TGFB1I1, KLF4, TPM1, C3, IGFBP4, MMRN1, APOBEC3D, MSRA, ACTG2, FBXW7, KCNJ16, RASGRP1, PPP1R3C, MRPS2, GOT2, EEIG1, GEM, WFS1, ATF3, TPPP3,
CCL23, SCAMP4, RGS5, ST13P4, RAB25, PDK4, CBX7, RPS6KA2, CSNK2A2, SCUBE2, CES2, CRISP2, ABCB1, EPB41L4B, PODXL, WDR19, MYLK, ID1, SMARCA2, MCAT, GUCY1A1, FHOD3, PGR, SYNE1, HRH1,
GATA6, NDN, STK39, PALLD, ITGA6, CPA3, SLC26A2, AMT, IFT38, UTP14A, CRTAC1, DCN, TTC19, RNASE1, CPD, C7, RHOBTB1, DPYSL2, MAOB, RASL12, ADH1C, NAP1L2, PLA2G2A, FAM8A1, BEX1,
LDB2, EMCN, ECM2, PACRG, VPS13C, UPK1B, CRY2, NFASC, SLC27A2, CCDC28A, CHN2, TPBG, RASA1, TSPAN3, CFAP298, FOXJ1, PMM1, GALNT7, STC1, EFEMP1, RRAGD, TENT5A, CAVIN2, CRISPLD2, HLA-DQB2,
TRAF3IP2, NT5E, MMP7, VCAM1, XK, IL33, C4BPA, SCARA3, PEMT, ADPRM, NHERF1, IGFBP5, NRIP1, CORO2B, IFNGR1, SNED1, RAB11FIP1, AGT, TTYH1, MPDZ, TTC12, TERF2, LRP2BP, GABARAPL2, AR,
HOXB6, STARD13, UTP14C, LAMA3, FOXO1, PDLIM1, CRYZ, PTPRM, MAN2A1, TSPYL6, OGN, LMO2, CA12, STAG3, GNA11, PAM, YWHAH, BLCAP, AOX1, FTO, ZMYND10, EFHC1, G0S2, SORL1, DES,
CXCL3, LXN, SOBP, SPON2, ST6GALNAC2, PRCP, CHST1, PLAC8, ADAM28, CDKL1, CAPN2, MAN1C1, ZNHIT3, CCDC33, CD93, DNAH7, SELENOW, CAB39, CITED2, HOXB5, ITM2A, IGBP1, CNDP2, TGM2, CERT1,
EPHX2, AKR1C2, NLGN4X, MICOS10-NBL1, PRUNE2, BNC2, STX18, ATP2C2, SLC28A3, DDAH1, PCM1, RFTN1, BTG1, ACSBG1, TFF3, TERF2IP, FBXL2, RADX, KLRB1, FMOD, CILP, EFHD1, MOSPD1, GALC, SPAG16,
RPS27L, PLCL2, GULP1, SAMM50, CES1P1, NLRX1, SSBP2, FBXL7, NPDC1, GNG12, TFPI2, APOBEC3G, NTS, CX3CR1, NR4A2, CADPS2, HLA-DRB1, HPR, NUCB2, SERPING1, PLCB4, KCTD12, GAS7, FOXL2, ADH1A,
DMBT1, LHFPL6, ATXN10, MYL9, RCBTB2, CAVIN1, FUCA1, NBL1, LTC4S, SCGB2A2, SRR, ID3, PLS3, RIBC2, IQCH, MEGF9, CD200, TCEAL1, AKR1C1, SLITRK5, DPP6

Set: PMC3605242-1752-0509-7-12-S1.xls-Down regulated-Unnamed 1
Study: PMC3605242
